Organism: Homo sapiens
Source: Rat Genome Database disease ontology annotations
Evidence codes: IAGP association of genotype and phenotype; ISS sequence or structural similarity

Genes annotated directly (7):
- ANO4 (anoctamin 4): IAGP from ClinVar PMID:25741868
- GABRG2 (gamma-aminobutyric acid type A receptor subunit gamma2): ISS from MouseDO
- SCN1A (sodium voltage-gated channel alpha subunit 1): IAGP from ClinVar; IAGP PMID:11823106; IAGP from ClinVar PMID:18804930; 3 more
- SCN1B (sodium voltage-gated channel beta subunit 1): ISS from MouseDO
- SCN2A (sodium voltage-gated channel alpha subunit 2): IAGP from ClinVar
- SLC32A1 (solute carrier family 32 member 1): IAGP from ClinVar
- STX1B (syntaxin 1B): IAGP from ClinVar

Further genes annotated to more specific terms (4):
GABRD, HCN1, SCN1A-AS1, SCN9A

Disease: generalized epilepsy with febrile seizures plus
An generalized epilepsy that is characterized by febrile seizures often with accessory afebrile generalized tonic-clonic seizures with childhood onset.
Identifier: DOID:0060170
Synonyms: GEFS+
Parent terms: is a Febrile Seizures; is a Idiopathic Generalized Epilepsy
Child terms with annotated genes: generalized epilepsy with febrile seizures plus 2 (2); generalized epilepsy with febrile seizures plus 7 (1); generalized epilepsy with febrile seizures plus 10 (1); generalized epilepsy with febrile seizures plus 9 (1); generalized epilepsy with febrile seizures plus 1 (2); Generalized Epilepsy with Febrile Seizures Plus, Type 3 (1); Generalized Epilepsy with Febrile Seizures Plus, Type 5 (1); Generalized Epilepsy with Febrile Seizures Plus, Type 12 (1)
